# Hypermobility of toe joints

Organism: Homo sapiens
Source: Human Phenotype Ontology gene annotations

An ability of the toe joints to move beyond their normal range of motion.

Genes with this phenotype in their diseases (1):
- PIGG (phosphatidylinositol glycan anchor biosynthesis class G (EMM blood group)): Early-onset epilepsy-intellectual disability-brain anomalies syndrome (ORPHA:488635, occasional)

Identifier: HP:0010510
Parent terms: is a Abnormal toe morphology
